GO term: tRNA (guanine(37)-N1)-methyltransferase activity
Species: Canis lupus familiaris
Database: Gene Ontology annotations
Description: Catalysis of the reaction: S-adenosyl-L-methionine + guanine(37) in tRNA = N(1)-methylguanine(37) in tRNA + S-adenosyl-L-homocysteine.
Identifier: GO:0052906
Synonyms: tRNA (guanine(37)-N(1))-methyltransferase activity; tRNA (guanosine(37)-N(1))-methyltransferase activity; tRNA (guanosine(37)-N1-)-methyltransferase activity
Parent terms: is a tRNA (guanine) methyltransferase activity
Aspect: molecular function
Evidence codes: IEA electronic annotation

Genes annotated directly (1):
- TRMT5 (tRNA methyltransferase 5): enables, IEA
